GO term: water transmembrane transporter activity
Species: Bos taurus
Database: Gene Ontology annotations
Description: Enables the transfer of water (H2O) from one side of a membrane to the other.
Identifier: GO:0005372
Parent terms: is a transmembrane transporter activity
Child terms with annotated genes: water channel activity (10)
Aspect: molecular function
Evidence codes: IEA electronic annotation; ISS sequence or structural similarity

Genes annotated directly (1):
- AQP1 (aquaporin 1): enables, ISS

Genes annotated directly: enables, IEA (5):
- AQP2 (aquaporin 2)
- SLC4A11 (solute carrier family 4 member 11)
- SLC14A1 (solute carrier family 14 member 1)
- A0AAF6YHR7
- SLC5A1 (solute carrier family 5 member 1)

Further genes annotated to more specific terms (7):
AQP3, AQP7, AQP12, AQP9, MIP, AQP8, AQP4
